Transcription factor: SMAD5 (SMAD family member 5)
Species: Homo sapiens
Database: ChEA3 tissue library, liver
Content: genes co-expressed with the factor in samples of this tissue

Co-expressed genes (300):
VEZT, KLHL9, CREB5, MINDY2, AKAP11, SCAF11, MIB1, DNAJB14, RPRD1A, ADAM10, HECTD2, TCF12, PREPL, CAMSAP2, DOCK7, SMARCA5, DYNC1LI2, LATS1, HIPK3, TTC3, ARHGAP21, TNKS2, ARPP19, SPRED1, APAF1,
PURB, ZNF260, ZDBF2, CSNK1G3, MAP4K3, C5orf24, SMC5, REST, WDFY3, FER, SECISBP2L, PCDHGA2, PLEKHA8, ZFYVE16, ZNF292, TJP1, CHIC1, DPP8, PIK3C2A, IL6ST, ZMYM4, GCC2, KIF5B, KIAA0753, FEM1B,
PJA2, GLS, TASOR2, FGD6, PPP1R9A, SMARCAD1, MAP3K1, PTAR1, GCNT4, ZDHHC21, MTX3, ZNF24, PAWR, ADAMTS16, GTF2I, CTDSPL2, DSEL, MFAP3, ZBTB41, LNPEP, NEURL3, SH3RF1, ARHGAP12, ZNF354C, CEP170,
PCDHGC5, CCDC186, DGKH, G3BP2, RASSF8, NF1, SULT1C4, FBXW11, LCOR, ULK2, ERBIN, DICER1, TNPO1, PAFAH1B1, GLIS3, POLR2B, ZNF518B, RNF111, CAND1, ELK4, TMEM263, PIK3C3, UBXN7, MTMR9, WDR26,
AFF4, DPY19L3, RICTOR, RNMT, PRRC1, SLK, UBE3A, SLF2, RNF19A, SMAD4, RP11-57B24.1, BBX, SPTBN1, RALGAPB, PTPN13, ANKIB1, FNDC3B, BLTP1, WASHC4, NRP1, SP3, LRIG3, SKIL, DNAH14, LTN1,
OTUD4, DNAH10OS, PPP1CB, CLOCK, MKLN1, ITGB8, SEPTIN2, VPS41, CHM, QKI, DMXL1, NCKAP1, ZNF12, ZZZ3, BACH1, CSDE1, POGK, COPB1, TRPC1, RB1, HYCC1, LACRT, NEO1, BMPR2, MTCO2P27,
ATP13A3, TAB3P1, PKD2, RP11-207F8.1, ADAM17, HSPA13, DMTF1, MAN2A1, DST, ZNF532, FRS2, NSD3, MATR3, SBF2, LPP, XIAP, SPEF2, AK3P5, CEP290, Z95704.3, AHCTF1, KIDINS220, IREB2, RYK, RP11-488L18.4,
HIPK1, PHLPP2, SLC4A7, ZNF148, ZRANB2, MIER3, SLC38A2, ZDHHC20, RP3-508D13.1, GXYLT1, UBA6, USP47, KDM5B, RASA1, PGAP1, STK38L, RASAL2, ZSWIM6, ZBED5, DOCK1, ZNF621, BMPR1A, WWTR1, ATF7IP, RLF,
BTBD1, CSNK1A1, APP, ZNF678, LMBRD2, ARMCX3, PANK3, ARL5B, SKIC3, ZFC3H1, PPFIBP1, KLHL42, LAMC1, MAP4K5, WDR41, DYNC2H1, KRAS, TNKS, BICD1, STAM2, USP53, RIMOC1, PDGFC, USP34, PABPC1P9,
SPTY2D1, GAREM1, AC098824.6, SETX, RBFOX2, EVC, CFAP97, ATF7, RGS17, PRKD3, ERCC6L2, ZNF561, QSER1, NOTCH2, MCL1, LRCH2, TMX3, GNB4, PDZD8, ZC3H7A, EXOC6B, ZMAT3, RP11-382A20.3, DYRK2, APC,
DDX6, USP46, GABPA, ZFR, NAA25, DDX17, PALS2, ZFP91, DNAAF9, USP9X, COG5, RC3H2, SOCS4, ANKRD50, TMEM87B, FKTN, TPM1, ATMIN, DHX15, RP11-384B12.3, FNBP1L, SCD5, TMF1, CUL5, ARFGEF1,
CDC42BPA, TMEM161B, SCTR, TP53BP1, CTTNBP2NL, PRICKLE1, ZMYND11, BRWD1, SLC22A15, SENP6, FBXO11, RANBP17, TBC1D19, ZNF605, MAN1A2, ZNF708, EIF4G3, RBM12, CLTC, SYNCRIP, RAB3GAP1, CHD9, MAPK6, TMEM65, COL5A2
